Organism: Schizosaccharomyces pombe
Source: PomBase single-locus phenotype annotations

Genes whose perturbation gives this phenotype (7):
- cdr1 (serine/threonine protein kinase (NIM1 family) Cdr1/Nim1): cdr1-82 (unknown, Not assayed or wild type, Substance quantification) PMID:3448096; cdr1-34 (unknown, Not assayed or wild type, Substance quantification) PMID:3448096; cdr1-54 (unknown, Not assayed or wild type, Substance quantification) PMID:3448096; 2 more
- cdr2 (serine/threonine protein kinase Cdr2): cdr2-96 (unknown, Not assayed or wild type, Substance quantification) PMID:3448096; cdr2-97 (unknown, Not assayed or wild type, Substance quantification) PMID:3448096; cdr2-67 (unknown, Not assayed or wild type, Substance quantification) PMID:3448096
- cig2 (G1/S-specific B-type cyclin Cig2): nmt1-cig2-III (unknown, Overexpression, Western blot assay) PMID:10725227
- cyr1 (adenylate cyclase): cyr1delta (deletion, Western blot assay) PMID:20634885
- gaf1 (DNA-binding transcription factor, nutrient sensing, zf-GATA-type Gaf1): gaf1delta (deletion, reporter gene assay) PMID:22900017
- gap1 (GTPase-activating protein Gap1): gap1delta (deletion, Western blot assay) PMID:29453312
- pka1 (cAMP-dependent protein kinase catalytic subunit Pka1): pka1delta (deletion, microscopy) PMID:34086083

Further genes annotated to more specific terms (1):
srw1

Phenotype: increased protein level during cellular response to nitrogen starvation
A cell phenotype in which the amount of protein measured in a cell during a cellular response to nitrogen starvation is higher than normal. Total protein or a specific protein may be affected.
Identifier: FYPO:0001219
Synonyms: increased protein level during cellular response to nitrogen depletion; increased protein level during cellular response to nitrogen deprivation; increased protein level during nitrogen starvation
Parent terms: is a increased protein level; is a altered level of substance in cell during nitrogen starvation
Child terms with annotated genes: increased protein level during mitotic G1 cell cycle arrest in response to nitrogen starvation (1)
